Transcription factor: HES5 (hes family bHLH transcription factor 5)
Species: Homo sapiens
Database: ChEA3 tissue library, colon
Content: genes co-expressed with the factor in samples of this tissue

Co-expressed genes (300):
SOX3, CACNG7, SCRT2, PHF21B, SCRT1, SLC32A1, GDF3, CELF3, RP11-216N14.5, DCX, TRAPPC13P1, SEMA5B, FGFBP3, MEGF10, FNDC5, TUBA1A, NKAIN1, FAM181A, PAX7, PLPPR3, IGLON5, TUBB2B, UNCX, NHLH1, PAX3,
BTBD17, STMN4, GPC2, TTYH1, GDAP1L1, DPYSL4, ROBO3, IRX1, ELAVL3, NSG2, TMSB15A, ADGRA1, VANGL2, GSX2, CRMP1, RHBDL3, LRRC4B, MAP6, NEUROD4, CRB2, LBX1, PDZD4, SPSB4, DPYSL5, IGFBPL1,
CAMKV, NKAIN4, GNG3, GPR50, ZIC4, SLC6A5, TAGLN3, MAGEL2, CNTN2, CNTFR, TMEM196, RCOR2, PTF1A, ZIC3, IGDCC3, CRABP1, P2RX3, NCAN, FABP7, CELSR2, DCC, TMEM151B, CCDC184, PTPRZ1, SLC17A6,
STMN2, ACTL6B, WNT7A, SEPTIN3, LAMP5, PAX6, CRYGC, CHRNA4, MSI1, TKTL1, ST8SIA2, SYT4, NEUROG1, GPR173, NEUROG2, SDK2, PCBP4, INA, MAGED4B, CRYGEP, GAP43, SLIT1, APLP1, ARK2C, KIF5C,
CRYGFP, PCDH8, CRYGD, KIF1A, APC2, BSN, SLC7A3, SCUBE2, SYT2, WNT7B, NUDT10, MAP2, HOXC10, CCDC140, LRRN1, RFX4, SLITRK1, NCAM1, PLP1, GAD2, POU3F3, KIF5A, SOX1, ATP1A3, ARHGAP33,
NACAD, BEX1, ZIC1, PIANP, FBLL1, MGAT5B, FIMP1, CTNND2, ASTN1, HOXB1, SBK1, MEX3A, DLL3, ELAVL4, NHLH2, MLLT11, GPM6B, POU4F1, ZNF423, MYT1, POU3F2, NES, SALL2, PPP1R17, CERS1,
EFNB3, RND2, GRIA2, C6orf118, SALL1, RGMA, CENPVL1, RP11-141O19.1, RAB6B, RGS8, MAGED4, STOX2, FAM131B, SOX2, BRSK1, TFAP2B, TMEM185AP1, LHX5, LRRC55, SYT11, FEZ1, CCDC160, DISP3, IRX3, RIMS3,
ZDHHC22, ANOS1, KCNC1, HDAC6, FAM219A, PNMA8A, PAK3, DNER, DBX2, AFF2, RAB3C, XKR7, CTSLP4, GDI1, RP11-546B8.6, EFS, NUDT11, TAFA5, LLGL1, TLCD3B, KRTAP21-1, DRD2, KLHDC8A, EPHA3, DMRTC1B,
CACNG4, SHISA7, EPHB1, CNIH2, TUBB3, PRR36, MEIS3, NLGN3, MAGED1, BRSK2, CADM4, ASIC4, TTBK1, MSANTD3-TMEFF1, SMOC1, PJA1, NAP1L3, SRRM4, OR7E101P, LL0XNC01-240C2.1, NREP, GAL3ST3, WASF3, GAREM2, MAPK8IP2,
VSTM2L, CSPG5, FZD10, ENO2, DLG4, LINGO1, OTP, MRPL9P1, CDKN1C, RP3-403A15.5, TUBB4A, RTL5, NEFL, ROBO2, CSRNP3, KRTAP10-7, PTPRS, FGD1, PPFIA4, SLC1A2, HS6ST1, ADD2, MATCAP1, ZMYM3, CDH4,
KLHL1, C14orf132, MTCL3, CPXM1, RPL10, PRSS3P2, OR4A11P, NNAT, SV2A, INSM1, PABPC1L2B, ADCYAP1R1, HRH3, B4GALNT4, PAX2, ARNT2, ECEL1, PCDHGB6, DBX1, C1QL4, KIF3C, TCEAL7, ABAT, CDH20, MAGED2,
DNAJB5, NYAP1, CASKIN1, L1CAM, SLC35F1, AC009336.19, BOC, TH, FAM171A2, ANKRD6, FAM181B, NLGN2, KIF21B, CARMIL3, NDNF, CENPVL3, AC104131.1, CELSR3, GRM2, PALM, ZNF536, CLCN4, SNAP25, SRGAP3, ANKRD13B
